# anovulation

Organism: Rattus norvegicus
Source: Rat Genome Database, Mammalian Phenotype annotations

complete failure of ovum to be released from an ovarian follicle

Genes whose perturbation gives this phenotype (1):
- Esr2 (estrogen receptor 2): PMID:28520870; PMID:29580824

Identifier: MP:0008869
Synonyms: absence of ovulation; absent ovulation
Parent terms: is a abnormal ovulation
